Organism: Mus musculus
Source: Gene Ontology annotations
Aspect: biological process
Evidence codes: ISO sequence orthology; ISS sequence or structural similarity

Genes annotated directly (3):
- Hnrnpu (heterogeneous nuclear ribonucleoprotein U): involved in, ISS; ISO
- Plscr1 (phospholipid scramblase 1): involved in, ISS; ISO
- Setmar (SET domain without mariner transposase fusion): involved in, ISO

GO term: positive regulation of DNA topoisomerase (ATP-hydrolyzing) activity
Any process that activates or increases the frequency, rate or extent of DNA topoisomerase (ATP-hydrolyzing) activity.
Identifier: GO:2000373
Synonyms: positive regulation of deoxyribonucleic topoisomerase activity; positive regulation of DNA topoisomerase IV activity; positive regulation of DNA topoisomerase type II activity; positive regulation of topoisomerase II; positive regulation of type II DNA topoisomerase activity
Parent terms: is a positive regulation of ATP-dependent activity; is a positive regulation of catalytic activity
